Organism: Homo sapiens
Source: Harmonizome dataset GO Biological Process Annotations
Set type: biological process
Association: gene-biological process associations from curated gene annotations
Measurement: association by literature curation

Genes (10):
CLP1, DDX1, ERN1, RTCB, RTRAF, TRPT1, TSEN15, TSEN2, TSEN54, TSLIG1

Gene list: rna splicing, via endonucleolytic cleavage and ligation
Splicing of RNA via recognition of the folded RNA structure that brings the 5' and 3' splice sites into proximity and cleavage of the RNA at both the 3' and 5' splice sites by an endonucleolytic mechanism, followed by ligation of the exons. (Gene Ontology, GO_0000394)
Link: http://amigo.geneontology.org/amigo/term/GO:0000394
